Relations of Homo sapiens PIP5K1A in MSigDB transcription factor motif sets, through Pathway Commons

PIP5K1A has its expression controlled by CEBPA; CEBPB; CUX1; HLF; HSF1; HSF2; JUN; LEF1; MAZ; SREBF1.